Factor: Smad3 (SMAD family member 3)
Species: Mus musculus
Database: ChIP-Atlas target genes
Method: ChIP-seq peaks within 1 kb of the transcription start site, averaged over public experiments; at most 1,000 genes are listed

Genes ranked by mean peak score (998):
Polr2a, Sspn, Tesk2, Skil, Gadd45b, Cenpu, Asmt, Dcaf11, Nol6, Tti2, Cth, Sfxn2, Arl3, Mpp7, Esyt1, Hif1a, Eapp, Tle6, Ccny, Midn, Utp14b, Acsl3, Tle4, Kansl3, Srm,
Rdm1, Tle1, Slc20a1, Klf10, Ccdc107, Pbk, Mtf2, Txlna, Poldip3, Esrp1, Klf6, Megf9, Eps15, Sh2d5, Nrarp, Smad7, Gadd45g, Cltc, Inafm2, Ccdc88a, Kmt2a, Pitx3, Zfp280d, Mxd4, Prdm15,
Kmt5b, Ldlrad4, Sgpl1, Ints10, Tut7, Alyref2, Gtf3c6, Zbtb35, Tex14, Calm2, Cndp2, Ssbp2, Pdk2, Kcnab2, Nphp4, Kras, Atad2b, Lrig1, Cnbp, Ttc9, Scaf11, Sppl2a, Tent4a, Slc30a1, Mt2,
Hes6, Qtgal, Srsf7, Phlpp1, Dynlt2a2, Dynlt2a3, Lgr4, Ing1, Zfand3, Crlf2, Usp3, Ass1, Olfm2, Exd1, Chp1, Lfng, Pabpc1, Stat3, Urgcp, Srp19, Zc3h10, Uqcc6, Rps29, Kdm2b, Xkr7,
Grcc10, Ogdhl, Sh3glb1, Calm1, G3bp2, Slc45a3, Tatdn2, Pdia3, Catsper2, Sptb, Zfhx3, Mob4, Cul3, Smad6, Epb41l2, Sema4c, Tnrc6c, Irf2, H4c3, Etv6, Tcte3, Fnip1, Ulk2, Arid5a, Kmt2c,
Chst15, Zpbp, Ss18, H4c18, Kirrel1, Notch3, Tle3, Rpl41, Ermardl2, Wwp1, Ctnnb1, Mt1, Zfp59, H3c15, H3c14, Ap1g1, Ubr7, Adnp, Slc39a4, Gorasp2, Gabpb1, Insig1, Znrf2, Cpsf1, Nr4a2,
Ermardl1, Tspan9, Tpgs2, AW554918, Denr, Mrpl39, Mex3b, Lactb2, Ncbp3, Slc9a1, Zfp341, Pcbp2, Map2k2, Ciart, Srek1, Trim59, Tjp3, Lmo4, Supt7l, Slc4a1ap, Tbrg1, Hivep2, Uso1, Nsfl1c, Rmnd5a,
Sde2, Ctnna1, Ermard, Oat, Ski, Lrp6, Hes1, Naa16, Lratd2, Spg11, Nfat5, H2ac18, Dcaf10, Snx18, Smad3, Rimklb, Ptdss1, Mterf3, Pnp, Nipsnap2, Dars1, Homer3, Dennd6b, H2ax, Adnp2,
Odc1, Morc2a, Zfp521, Uspl1, Serf2, Seh1l, Celf6, Tubb6, AW549877, Lefty1, Clptm1l, Ccdc102a, Stk17b, Ywhag, Rbpj, Svop, Rab33b, Tmem65, Clcn4, Fbxo47, Xtbd1, Arl15, Sfmbt1, Mtres1, Iqsec3,
Nptn, Gne, Lrrc59, Pde8a, Klf11, Runx1, Jag2, Hlcs, P4ha1, Dcp1a, Parp2, Dgkh, Mllt1, Gnb2, Esyt2, Rcl1, H2ac19, Stat1, Kbtbd7, Polr3d, Phyh, D16Ertd472e, Zmiz1, Ctdsp2, Zfp609,
Acyp1, Ubr5, Ywhae, Ncdn, AU040320, Sema5b, Ublcp1, Phip, Snrnp25, Pafah1b1, Letmd1, Ube3b, Kctd10, Nr1d2, Trip10, Stk39, Bcl7c, Gtf2a1, H4c11, Psmd3, Man2c1, Rps20, Taf4, Cbx8, Chchd2l2,
Gatad2b, Smurf2, Tob1, Dtwd2, H3c6, Sfi1, Vamp4, Wipi1, Slc39a13, Kat6a, Hdac4, Gm2237, Erbb3, Dusp5, Tmem178, Rap2a, Phf20l1, Sox8, Rbm15b, Mrpl12, Znrf1, Cpsf6, Mterf1b, Dnajc11, H3f3b,
Tbl1xr1, Nfkbiz, Cnpy1, Wbp2, Fbxl3, Ypel3, Atp6v0a1, Adrm1, Sema6a, Dennd2a, Tef, Med16, Nfix, Bhlhe40, Ppfibp1, Spring1, Rnft2, Pcx, Stag1, Pgk1, Trappc9, Hoxd11, Ints6, Wwox, Hcrtr1,
Foxk1, Crebrf, Cripto, Gtf2b, Slc25a4, Akip1, Zc2hc1c, Vmn2r12, Tob2, Zfp148, St6gal1, Fam53c, Plekhg3, Ankrd17, H1f4, Setd2, Prickle1, Slc26a6, Txnip, Vgf, Eef1akmt2, Mtg1, Tm9sf3, Hnrnpab, Adgrl1,
Rnf38, Qtman, Dap3, Tdrd3, C2cd2, Zfp335, Chd9, Pygo2, Arf1, Ap5z1, Sez6l2, Asphd1, Pnpla7, Mrpl41, Gdi2, Tet3, Vps37d, Pdpr, Fau, H4c12, Galnt10, Rif1, Hnrnpa3, Csrnp2, Epc1,
Hspa1b, Bin1, Hps6, Cdc73, Stk38, Hnrnph1, Adprs, Ark2n, Clmp, Kif16b, Plekhg2, Notch2, Mphosph9, Luzp1, Mtrfr, Mterf1a, Rgl2, Plekhh1, Hspe1, Hspd1, Nabp1, Srd5a3, Hycc1, Calm3, Dapk3,
Amz2, Scyl1, Ubfd1, Ears2, Acaa2, Diaph1, H1f2, Efcc1, Nkx2-9, Dusp22, Nudt15, Furin, Esco1, Adra1d, Dynll2, Copg1, Ppp1r2, Rubcn, Tmem198, Chpf, Patl1, Msh6, Fcho2, Esrra, Fam163b,
Gpx1, Wwc2, Pik3r3, H4f16, Ggct, Fyttd1, Amd2, Amd1, Usp42, Rpl3, Zfr, Pofut2, Kctd9, Cdca2, Atg5, Eif4g1, Lsm14a, Synrg, Crebzf, H2ac20, Uchl5, Ro60, Cic, Sall2, Nol7,
Tmem254, Dmtn, Trmt2a, Ranbp1, Dhx8, Phactr4, Nedd9, Mrpl20, Mycbp2, Med6, Chrnb2, Mrps28, Scaf8, Lats2, Nanog, Napepld, Dnpep, Crem, Taf6l, Dpp9, Plin3, Cdkn1a, Cd47, Wdr70, Senp7,
Snx33, Tsc22d2, Sec61a1, Tomm20, F2r, Eif3a, Gm13285, Zfp963, Pitx1, Ccni, 2010109A12Rik, Btbd8, Gpatch8, Dclre1b, Ap4b1, Wbp4, Tex2, Elf1, Lsm11, H2bc21, Mtbp, Mrpl13, Pxylp1, Txn1, Mapkapk2,
Rtn4, Ffar4, Fam20b, Hpse, Cacng2, Zfp959, Tmem39a, B4galt7, Elf2, Rorc, Smim14, Zfp395, Trim44, Kdm4c, G2e3, Dgat1, Smarcd2, H2bc4, H2ac6, Akap19, Zfp119a, H2ac21, Rnf169, Sec22a, Polr3gl,
Rab3ip, Elk1, Dhx32, Faap100, Celsr3, 1700025G04Rik, Ppp1r8, Oasl1, Ubb, Mettl1, Eef1akmt3, Pxk, Cdkn2aip, Camk1d, Aasdh, Hdlbp, Foxp4, Nup54, Rpl37, Washc4, Impdh2, Raly, Med4, Ctif, Taf13,
Erf, Cited2, Plec, Pex7, Camta2, Exosc8, Alg5, Nme1, Get1, 6030468B19Rik, Rpl5, Usp47, Mrpl17, Phf10, Bmpr2, Hjurp, Aaas, A730008H23Rik, Tprkb, Nat8f1, Ube2d3, H2bc18, Eif4e2, Ppp3cc, Stk24,
Mrps18c, Helq, Osbpl9, Ints15, Tyw5, Supt16, Maip1, Serbp1, Mrps33, Susd6, Rab1a, Mgat1, Cdh10, Rc3h2, Pemt, Appl1, Otud1, Cct4, Aacs, Atp5mc2, Smarca5, Magi2, Sik2, Vps8, Vps13d,
Oxsm, Myadm, Mfn1, Srebf1, Sbno2, Rcsd1, Vps36, Rrm1, Eci1, Dennd6a, Cks2, Tjp2, H4c14, Ptpn9, Wdr45b, Brpf1, Fmnl3, Yme1l1, Mmgt2, Mastl, Lrrc75a, Arhgap26, Tet1, Tdp1, Rnf214,
Pcsk7, Alg1, Smc6, Gen1, Dffb, Cep104, Arhgef19, Por, Slc39a14, Actr3b, Rnf139, Abhd10, Cux1, Prkcd, Septin2, Mknk2, Ldb1, Kdm6b, Utp3, Slbp, Prr14l, Pip4p2, Nlrp1b, H4c4, E2f3,
Il16, Arf4, Sec24c, Bptf, U2surp, Enah, Ddx5, Cep95, H3c7, Ube2g2, Ascc3, Prrc2a, H2bc6, Gm13290, Gm13289, Ciao3, Oaf, Hsp90aa1, Fgfrl1, Fam149b, Ecd, Arl6ip1, Add1, Tasor, Rev1,
Fech, Vamp1, Ngly1, Akap11, Heatr5a, Arid1a, Mrpl21, Ighmbp2, Slc25a23, Prdx1, Creb5, Sh3gl1, Wsb1, Macroh2a2, Rpia, Creb1, Zdhhc2, Pten, Uros, Bccip, Fth1, Kctd6, Usp49, Col1a1, Snrnp70,
Ndfip2, Gdf6, Cd40, Ubxn7, Nr4a1, Cyp51, Ak1, Tafa4, Faf1, Prkg1, Tpt1, Mapk14, Klhdc1, Flywch1, Thoc1, Egr2, Tmem154, Chd8, Fut8, Polr1has, Polr1h, Atad2, Ndufs7, Sirt1, Ebf1,
Yipf2, Timm29, Jak1, Exoc5, Ap5m1, Cbx2, Taf5, Tab1, Mnt, Cdk5r2, Metap1, Ist1, Taf6, Cnpy4, Nsun6, Meaf6, Nup153, Cog3, Scap, Arl5b, Tulp4, Rcbtb1, H3c13, Wwtr1, Tubgcp6,
Errfi1, Pls3, Sub1, Gadd45a, Arg2, Ptpn2, Grid1, Tmem183a, Trim28, Mmaa, Id1, Il17rd, Nrep, Bcl2l11, Myl6b, Ythdf2, Tmem229b, Epb41, Il21r, Fev, Fam181b, Ubald1, Greb1, Zfat, Tnfrsf1a,
Spg7, Tut4, Chrac1, Zfp560, Irgm1, Cdh22, Usp12, Selenos, Glul, Fam227b, Dtwd1, Amdhd2, Snapc5, Zfp384, Zfp119b, Ralb, Cilk1, Atrn, Trip12, Sdc4, Rnf10, Fbxo36, Kctd5, Gfra2, Sfr1,
Zbtb37, Pax5, Get4, Actr3, Acot7, Frg2f1, Foxj3, Zfp523, Plxnc1, Ddx59, Setd5, Fam168b, Tram1, Il10rb, Ube2d2a, Ncbp2, Ncbp2as2, Sp6, Ube2z, Srsf3, Rcn2, Cacnb4, Zfp708, Trp53bp2, Ost4,
Enc1, Lingo1, Sar1a, Zfp712, Arih1, Plk2, Slc30a5, Rbbp6, Fam3c, Fam133b, Mycl, Dnajb9, Rptor, Mtch1, Gfpt1, Ube2j2, Slc44a1, Pax9, Foxo6, Ywhah, Them4, Eomes, Asah1, Chd1l, Ankrd10,
Gtf2a2, Chst3, Zc3h6, Mtch2, Dynlt1b, Rarg, Pgm2l1, Mettl25, Ccdc59, Rpl27, Tm2d1, Ppib, Phf7, Bap1, Irf5, Psip1, Nr2c2, Ddit3, Sptan1, Osgep, Apex1, Nras, Fus, Ccn2, Nop14,
Grk4, Phax, Fasn, Aldh7a1, Gtf2h3, Eif2b1, Alkbh3, Eif3j2, Eif3j1, Tnfaip3, Mkx, Ep400, Cdyl, Armc8, Tpst1, Kcnt2, Saraf, Mrps16, Maml3, Wtap, Smarcd1, Jak2, Tcerg1, Prkar1a, Pelp1,
Celf1, Ankrd6, Baz1a, Smox, Pkp1, Fam110a, Chmp5, Bag1, Man2b2, H4c17, Pprc1, H4c8, Wdr4, Cep41, Zscan18, Slc61a1, Cyrib, Slc25a33, Mphosph6, Zbtb44, Pus10, Ppia, Ppp3cb, Lrp1, Prdm6,
Trnau1ap, Runx1t1, H2az2, Matcap1, Ldha, Atxn7l2, Tsku, Tnrc6b, Actb, Rplp1, Kcnb1, Vdac2, Pcca, Dmrt3, Myo1d, Ltv1, Zfp568, Napa, Tbccd1, Dnajb11, Pkdcc, Sirpa, Rnf11, Retreg2, Pip4k2a,
Cnppd1, Sav1, Mbtps1, H4c9, Fnbp1l, Lrrc1, Limk2, Cables2, Arhgap29, Kctd12, Fkbp5, Lpar2, Birc2, Kansl1l, Csnk1g2, Pmepa1, Smu1, Rnf103, Prr12, Pkn3, Mapk9, Prkag2, Eif4a1, Glis1, Zfp819,
Ier5, Rnf220, Ptcd1, Cpsf4, Kctd18, Trp53rkb, Brd7, H3f3a, Upp1, Megf6, Tbc1d13, Dpy19l4, Ctsd, Hsp90ab1, Marchf8, Rhog, Nfyc, Med23, Polg2, Wdr41, Trip4, Jpt1, Tox4
